Relations of Homo sapiens ATRNL1 in curated interaction databases, through Pathway Commons

ATRNL1 interacts with ANKRD46 (BioGRID) [PMID 33961781]; DEFB135 (BioGRID) [PMID 33961781]; DISC1 (IntAct) [PMID 31413325]; DYRK1A (IntAct) [PMID 35914814]; FOS (IntAct) [PMID 20195357]; FYN (IntAct) [PMID 31413325]; HNRNPU (IntAct/BioGRID) [PMID 30021884]; HYOU1 (BioGRID) [PMID 33961781]; LCOR (IntAct) [PMID 35914814]; MC4R (BioGRID/HPRD) [PMID 14531729]; RNF157 (BioGRID) [PMID 33961781]; TAFA2 (BioGRID) [PMID 33961781].